Organism: Rattus norvegicus
Source: Gene Ontology annotations
Aspect: biological process
Evidence codes: IDA direct assay; IMP mutant phenotype; ISO sequence orthology

Genes annotated directly (4):
- Vegfa (vascular endothelial growth factor A): involved in, ISO
- Sh3gl2 (SH3 domain containing GRB2 like 2, endophilin A1): involved in, ISO
- Ifnb1 (interferon beta 1): involved in, IDA PMID:12973019; IDA PMID:12973022
- Abcc8 (ATP binding cassette subfamily C member 8): involved in, IMP PMID:18854840

GO term: negative regulation of blood-brain barrier permeability
Any process that decreases blood-brain barrier permeability, the quality of the blood-brain barrier that allows for a controlled passage of substances (e.g. macromolecules, small molecules, ions) into and out of the brain.
Identifier: GO:1905604
Synonyms: down-regulation of BBB permeability; down-regulation of blood-brain barrier permeability; down-regulation of blood/brain barrier permeability; downregulation of BBB permeability; downregulation of blood-brain barrier permeability; downregulation of blood/brain barrier permeability
Parent terms: is a negative regulation of vascular permeability; is a regulation of blood-brain barrier permeability
